C6orf62 (Homo sapiens): relations recorded in curated interaction databases

C6orf62 interacts with ASB6 (BioGRID) [PMID 33961781]; COX5B (BioGRID) [PMID 33961781]; ELAVL1 (BioGRID) [PMID 19322201]; FDX2 (BioGRID) [PMID 33961781]; HAL (BioGRID) [PMID 33961781]; INTS13 (BioGRID) [PMID 33961781]; KIF14 (BioGRID) [PMID 31586073]; LIG3 (BioGRID) [PMID 33961781]; MAP2K7 (BioGRID) [PMID 33961781]; NDUFA4L2 (IntAct/HPRD) [PMID 16169070]; NECTIN4 (IntAct/BioGRID) [PMID 26186194, 28514442, 33961781]; PNKP (BioGRID) [PMID 33961781]; SLC22A4 (BioGRID) [PMID 33961781]; SNF8 (BioGRID) [PMID 33961781]; TPP2 (BioGRID) [PMID 33961781]; UBE4A (BioGRID) [PMID 33961781]; VPS25 (BioGRID) [PMID 33961781]; VPS36 (BioGRID) [PMID 33961781]; XRCC1 (BioGRID) [PMID 33961781].